Organism: Homo sapiens
Source: ChEA3 tissue library, urinary
Content: genes co-expressed with the factor in samples of this tissue

Co-expressed genes (300):
TTI1, TWNK, ZNF473, CSTF2T, CENPA, TPX2, SMIM13, BYSL, TSR1, GTF3C4, UHRF1, TMEM74, ERCC6L, METTL13, DDIAS, HASPIN, NOC2L, PIP5K1A, POLR1B, SMG8, HJURP, CDCA8, DPH2, NOP2, DCLRE1A,
DCLRE1B, KIF2C, ZNF416, RAB39A, PSRC1, GPRIN1, CAD, DAXX, PLK4, GEMIN4, NOLC1, LMNB2, AURKA, GPR180, MYBL2, TAF5, RACGAP1, ZWINT, JPH1, RRP9, CCNA2, CSE1L, USP1, ORC1, FIGNL1,
RUMY1, KNSTRN, NUF2, NCAPD2, KIF4A, NOC3L, ARHGAP11A, RUMY3, PHF13, FSD1, ZNF317, ZBED4, NDC1, GTSE1, DHX37, CDCA5, CTPS1, WDCP, DDX21, CDCA2, ILF2, DEPDC1, KIF18A, ZNF749, RAET1K,
CCT3, PLK1, PIGW, SLC5A6, STIL, NCAPG, DTL, RAE1, PPAN, NKX2-4, LRR1, CCNE2, RUMY4, NUP188, ZBTB2, POP1, CKAP2L, MTNAP1, C4orf46, NEIL3, ZNF367, BORA, CCNB1, SENP3-EIF4A1, DNMT1,
URB2, TIMELESS, SMG5, PLAAT1, SF3A3, CDC20, CCT5, RP11-424C20.2, E2F1, SRGAP2D, ENTR1, UBE2T, KPNA2, E2F6, DBF4, UCK2, RBM12, ERCC2, DSCC1, MRTO4, IARS1, VARS1, RFC4, NCAPH, DEK,
CDCA4, PRMT6, ZBTB9, SACK1D, MCIDAS, CENPQ, GTPBP4, KIF20A, SYCE2, CDKN3, MELK, CIP2A, PRDM13, RUMY2, DDX31, ELAVL2, RPF2, TAF5L, WDR46, SAE1, E2F7, C18orf54, MSH6, CDKN2A, RRM2,
IPO5, ADNP2, LRRC20, NKRF, ZWILCH, POC1A, MCMBP, RRS1, CDK1, CENPO, C9orf40, FEN1, KIFC1, PDCD2L, SUPT16H, HROB, MTCL3, NOL11, FAM168B, RANGAP1, OCRL, CCNF, TRAF2, RCC1, C10orf88,
DSN1, EXO1, NPPC, DAP3, FBL, ABCF2, ACTL6A, NLE1, NUP62, MINPP1, NUP50, RHOQP1, WNT10B, ERCC3, TFAM, MTFR2, FOXM1, NUP93, NUDT5, PPM1G, SHCBP1, CEP55, IRAK1, SKA3, RUVBL2,
TSN, PPAT, KRI1, CDV3, GEMIN5, BUB1, XRCC6, CCT6A, RAD54L, PPIL1, SLBP, FARSB, MAK16, COIL, EIF3B, SNRNP40, MCM2, MASTL, EFTUD2, PTPN11, NUP153, MYBL1, SMPD4, MAP6D1, ADO,
MRM2, TMEM201, HEATR6, GPR37, SMC4, TOE1, RP11-598P20.3, IPO4, DHX34, RPP40, OTUB2, MRGBP, NCAPG2, NAA50, AB019441.29, FZD9, ESPL1, CEP85, RINT1, TYMS, ALDH18A1, SH2D5, SNX18P7, UCHL1, GPR156,
XPO5, CKAP2, ABCE1, CDCA7, POLD1, ATAD3A, STIP1, PRMT5, TARS1, CPOX, MCM6, LRRC59, AATF, ADISSP, SENP3, NUP205, JADE3, UBE2S, MCM7, ALKBH8, ECT2, RPA2, HDGF, DNAAF5, ARMC6,
FTSJ3, MTHFD2, MCM4, CDCA3, TIMM8A, RFXAP, USP14, C14orf39, KIF11, NRAS, PUSL1, INTS7, AEN, PRIM1, CHST10, TCOF1, TRAIP, XPOT, SIX4, TRIP13, TOP2A, ATP5MF-PTCD1, NANP, ELOVL2, ASF1B

Transcription factor: ZNF239 (zinc finger protein 239)
